Organism: Homo sapiens
Source: Human Phenotype Ontology gene annotations

Genes with this phenotype in their diseases (4):
- COL6A2 (collagen type VI alpha 2 chain): Myosclerosis, Autosomal Recessive (OMIM:255600)
- ERLIN2 (ER lipid raft associated 2): Autosomal spastic paraplegia type 18 (ORPHA:209951, occasional)
- LMNA (lamin A/C): Emery-Dreifuss muscular dystrophy 2, autosomal dominant (OMIM:181350)
- MYH3 (myosin heavy chain 3): Freeman-Sheldon syndrome (OMIM:193700, 24/27)

Phenotype: Neck joint contracture
Identifier: HP:0005997
Synonyms: Restricted neck mobility due to contractures; Restricted neck movement due to contractures
Parent terms: is a Limitation of neck motion; is a Joint contracture
